Organism: Gallus gallus
Source: Gene Ontology annotations
Aspect: cellular component
Evidence codes: IBA biological aspect of ancestor; IDA direct assay; IEA electronic annotation; ISS sequence or structural similarity

Genes annotated directly (7):
- CDH2 (cadherin 2): is active in, IBA | located in, IDA PMID:18682726; ISS; IEA
- DES (desmin): located in, ISS
- DSP (desmoplakin): is active in, IBA | located in, IEA
- GJA1 (gap junction protein alpha 1): located in, IEA; ISS
- PKP2 (plakophilin 2): is active in, IBA | located in, IEA
- TSTD1 (thiosulfate sulfurtransferase like domain containing 1): is active in, IBA
- XIRP1 (xin actin binding repeat containing 1): located in, IDA PMID:18682726

Genes annotated directly: located in, IEA (17):
A0A8V0YZ16, ATP1B1, CTNNA1, CTNNB1, DSG2, FGF13, FHOD1, GJA5, ITGB1, ITGB6, JUP, LOC395944, OBSCN, PGM5, SCN4B, SCN5A, SLC31A1

Further genes annotated to more specific terms (3):
CTNNA3 NRAP SPTAN1

GO term: intercalated disc
A complex cell-cell junction at which myofibrils terminate in cardiomyocytes; mediates mechanical and electrochemical integration between individual cardiomyocytes. The intercalated disc contains regions of tight mechanical attachment (fasciae adherentes and desmosomes) and electrical coupling (gap junctions) between adjacent cells.
Identifier: GO:0014704
Synonyms: intercalated disk
Parent terms: is a cell-cell contact zone
Child terms with annotated genes: fascia adherens (6)
